# hypertrophic

Organism: Homo sapiens
Source: Harmonizome dataset GeneRIF Biological Term Annotations
Set type: biological term
Association: gene-biological term associations from literature-supported statements describing functions of genes
Measurement: association by literature curation

Genes (224):
ACAN ACE ACE2 ACTA2 ACTC1 ACTN1 ADIPOQ ADM ADRB3 AGT AGTR1 AGTR2 AKAP1 AKAP13 AKT1 ANKRD1 AR BCL2 BIRC5 BMP10 BMP4 CAMK2D CAPN2 CAV1 CAV3
CCL2 CCN2 CCN6 CCNA2 CCR2 CDK9 CDKN1A CDKN1B CHRD CHUK CLDN1 CNMD COA5 COL10A1 COL1A2 COL4A1 COL9A2 COX15 CRYAB CSRP3 CTNNB1 CXCL1 CXCR2 CXCR3 CYP11B2
CYP19A1 CYP2J2 DES DIABLO DKK1 DMPK EDN1 EDN2 EGFR ELAC2 ENG ERBB2 ERBB3 ERBB4 ESR1 FAH FASLG FGF2 FGF23 FHL1 FHOD3 FXN GDF1 GDF15 GHR
GJA1 GNAI1 GPR50 GREM1 HCN4 HDAC5 HLA-DPB1 HPGD HSPG2 HYI IBSP ICAM1 IGF1 IGF1R IGFBP1 IGFBP3 IKBKB IL3RA IL6 INPP5F ITGA5 ITGB1 ITGB2 ITPR2 JPH2
KDM4A KLF10 LAMP2 LEP LEPR LGALS7 MAP1LC3A MAP2K4 MAP3K20 MAPK1 MAPK14 MAPK3 MBNL1 MEF2C MIR221 MIR29A MMP12 MMP2 MMP3 MMP7 MMP9 MPO MRPL3 MRPS22 MT-ND1
MT-ND5 MT-TL1 MTO1 MUC16 MYBPC1 MYBPC2 MYBPC3 MYH6 MYH7 MYL2 MYL3 MYL9 MYOM1 MYOZ2 MYPN NCS1 NDUFV2 NES NFATC4 NKX2-5 NOG NOS1 NOS3 NPPA NPPB
NREP OBSCN OPRM1 PCNA PDLIM3 PIK3CA PIK3CG PIN1 PLN PMM2 POLG POMC PPP3CB PPP3R1 PRKAG2 PRMT5 PRTN3 PTEN PTGS1 PTN PTPN11 PYGB RAF1 RNR2 RPS6KB1
S100A8 SCO2 SFRP1 SFRP2 SGCD SHH SKIL SKP2 SLC25A3 SLCO2A1 SMAD1 SMAD2 SMAD7 SMARCA4 SMC3 SNAI2 SOX9 STAT3 SULT1E1 SURF1 TCAP TGFB1 TGFB1I1 TGFBR1 TGM2
TIMP2 TLN1 TLN2 TLR4 TMEM70 TNFRSF10B TNNC1 TNNI3 TNNI3K TNNT1 TNNT2 TOMM70 TP53 TP63 TP73 TPM1 TRIM63 TRIP10 TRPV4 TXN USP15 VCL VWF YAP1
